Organism: Homo sapiens
Source: Harmonizome dataset DisGeNET Gene-Disease Associations
Set type: disease
Association: gene-disease associations curated from genetic association studies
Measurement: genetic association by data aggregation from genome-wide association and other genetic association studies

Genes (24):
EGLN3 HIF1A PDK1 IFT122 PIK3CA AR ANP32D PIK3CB AEBP2 EPO SETD2 SENP1 QRSL1 VEGFA DOK7 EPAS1 CASP3 PHC3 CASP9 EGLN1 PIK3CD BCL2 ACE PIK3CG

Gene list: Chronic Mountain Sickness
Link: https://www.disgenet.org/browser/0/1/0/C0274294
